Neoplastic Cell Transformation
Homo sapiens, DisGeNET, curated associations

UMLS: C0007621
Class: Neoplastic Process

Associated genes (139):
- TP53 (tumor protein p53): score 0.50; CTD; 1 papers
- ACTG1 (actin gamma 1): score 0.30; CTD; 1 papers
- ALDH1A1 (aldehyde dehydrogenase 1 family member A1): score 0.30; CTD; 1 papers
- ALK (ALK receptor tyrosine kinase): score 0.30; CTD; 2 papers
- APC (APC regulator of Wnt signaling pathway): score 0.30; CTD; 2 papers
- CCND1 (cyclin D1): score 0.30; CTD; 2 papers
- BCL2 (BCL2 apoptosis regulator): score 0.30; CTD; 3 papers
- BRCA1 (BRCA1 DNA repair associated): score 0.30; CTD; 1 papers
- CAT (catalase): score 0.30; CTD; 6 papers
- CD34 (CD34 molecule): score 0.30; CTD; 1 papers
- CDH1 (cadherin 1): score 0.30; CTD; 1 papers
- CTBP2 (C-terminal binding protein 2): score 0.30; CTD; 1 papers
- CTNNB1 (catenin beta 1): score 0.30; CTD; 1 papers
- CTNND2 (catenin delta 2): score 0.30; CTD; 1 papers
- CYP2A13 (cytochrome P450 family 2 subfamily A member 13): score 0.30; CTD; 1 papers
- AKR1C1 (aldo-keto reductase family 1 member C1): score 0.30; CTD; 1 papers
- AKR1C2 (aldo-keto reductase family 1 member C2): score 0.30; CTD; 1 papers
- E4F1 (E4F transcription factor 1): score 0.30; CTD; 1 papers
- EBF1 (EBF transcription factor 1): score 0.30; CTD; 1 papers
- EDN1 (endothelin 1): score 0.30; CTD; 1 papers
- EGF (epidermal growth factor): score 0.30; CTD; 3 papers
- ENO2 (enolase 2): score 0.30; CTD; 1 papers
- EPAS1 (endothelial PAS domain protein 1): score 0.30; CTD; 1 papers
- ESR1 (estrogen receptor 1): score 0.30; CTD; 2 papers
- EZH2 (enhancer of zeste 2 polycomb repressive complex 2 subunit): score 0.30; CTD; 1 papers
- FN1 (fibronectin 1): score 0.30; CTD; 1 papers
- FOS (Fos proto-oncogene, AP-1 transcription factor subunit): score 0.30; CTD; 1 papers
- GCLC (glutamate-cysteine ligase catalytic subunit): score 0.30; CTD; 1 papers
- GSK3B (glycogen synthase kinase 3 beta): score 0.30; CTD; 1 papers
- NRG1 (neuregulin 1): score 0.30; CTD; 1 papers
- HIF1A (hypoxia inducible factor 1 subunit alpha): score 0.30; CTD; 1 papers
- HMGN1 (high mobility group nucleosome binding domain 1): score 0.30; CTD; 1 papers
- TLX1 (T cell leukemia homeobox 1): score 0.30; CTD; 1 papers
- HRAS (HRas proto-oncogene, GTPase): score 0.30; CTD; 5 papers
- IGBP1 (immunoglobulin binding protein 1): score 0.30; CTD; 1 papers
- IGF1R (insulin like growth factor 1 receptor): score 0.30; CTD; 1 papers
- IL6 (interleukin 6): score 0.30; CTD; 1 papers
- IL7R (interleukin 7 receptor): score 0.30; CTD; 1 papers
- CXCL8 (C-X-C motif chemokine ligand 8): score 0.30; CTD; 1 papers
- IRS1 (insulin receptor substrate 1): score 0.30; CTD; 1 papers
- JUN (Jun proto-oncogene, AP-1 transcription factor subunit): score 0.30; CTD; 2 papers
- KCNH2 (potassium voltage-gated channel subfamily H member 2): score 0.30; CTD; 1 papers
- KRAS (KRas proto-oncogene, GTPase): score 0.30; CTD; 1 papers
- KRT5 (keratin 5): score 0.30; CTD; 1 papers
- KRT14 (keratin 14): score 0.30; CTD; 1 papers
- KRT15 (keratin 15): score 0.30; CTD; 1 papers
- KRT19 (keratin 19): score 0.30; CTD; 1 papers
- LGALS3 (galectin 3): score 0.30; CTD; 1 papers
- LOXL2 (lysyl oxidase like 2): score 0.30; CTD; 1 papers
- MDM2 (MDM2 proto-oncogene): score 0.30; CTD; 1 papers
- MITF (melanocyte inducing transcription factor): score 0.30; CTD; 1 papers
- MMP9 (matrix metallopeptidase 9): score 0.30; CTD; 3 papers
- MMP14 (matrix metallopeptidase 14): score 0.30; CTD; 1 papers
- MUC1 (mucin 1, cell surface associated): score 0.30; CTD; 1 papers
- MYC (MYC proto-oncogene, bHLH transcription factor): score 0.30; CTD; 3 papers
- MYCN (MYCN proto-oncogene, bHLH transcription factor): score 0.30; CTD; 1 papers
- MYD88 (MYD88 innate immune signal transduction adaptor): score 0.30; CTD; 1 papers
- NFKB1 (nuclear factor kappa B subunit 1): score 0.30; CTD; 2 papers
- NOS2 (nitric oxide synthase 2): score 0.30; CTD; 1 papers
- NOTCH1 (notch receptor 1): score 0.30; CTD; 1 papers
- PIM1 (Pim-1 proto-oncogene, serine/threonine kinase): score 0.30; CTD; 1 papers
- POR (cytochrome p450 oxidoreductase): score 0.30; CTD; 1 papers
- MAPK8 (mitogen-activated protein kinase 8): score 0.30; CTD; 1 papers
- PTEN (phosphatase and tensin homolog): score 0.30; CTD; 1 papers
- PTK2 (protein tyrosine kinase 2): score 0.30; CTD; 1 papers
- PXN (paxillin): score 0.30; CTD; 1 papers
- RAC1 (Rac family small GTPase 1): score 0.30; CTD; 1 papers
- RELA (RELA proto-oncogene, NF-kB subunit): score 0.30; CTD; 2 papers
- CCL18 (C-C motif chemokine ligand 18): score 0.30; CTD; 1 papers
- SLC2A1 (solute carrier family 2 member 1): score 0.30; CTD; 1 papers
- SLC16A1 (solute carrier family 16 member 1): score 0.30; CTD; 1 papers
- SNAI1 (snail family transcriptional repressor 1): score 0.30; CTD; 1 papers
- SOD1 (superoxide dismutase 1): score 0.30; CTD; 2 papers
- SOD2 (superoxide dismutase 2): score 0.30; CTD; 5 papers
- SP1 (Sp1 transcription factor): score 0.30; CTD; 1 papers
- STAT3 (signal transducer and activator of transcription 3): score 0.30; CTD; 1 papers
- SUV39H1 (SUV39H1 histone lysine methyltransferase): score 0.30; CTD; 1 papers
- ZEB1 (zinc finger E-box binding homeobox 1): score 0.30; CTD; 1 papers
- TFRC (transferrin receptor): score 0.30; CTD; 1 papers
- TGFB1 (transforming growth factor beta 1): score 0.30; CTD; 1 papers
- TNFAIP3 (TNF alpha induced protein 3): score 0.30; CTD; 1 papers
- VIM (vimentin): score 0.30; CTD; 1 papers
- NSD2 (nuclear receptor binding SET domain protein 2): score 0.30; CTD; 1 papers
- WNT5A (Wnt family member 5A): score 0.30; CTD; 1 papers
- CXCR4 (C-X-C motif chemokine receptor 4): score 0.30; CTD; 1 papers
- PARG (poly(ADP-ribose) glycohydrolase): score 0.30; CTD; 2 papers
- TP63 (tumor protein p63): score 0.30; CTD; 1 papers
- AKR1C3 (aldo-keto reductase family 1 member C3): score 0.30; CTD; 1 papers
- EIF3I (eukaryotic translation initiation factor 3 subunit I): score 0.30; CTD; 2 papers
- PROM1 (prominin 1): score 0.30; CTD; 1 papers
- TSC22D1 (TSC22 domain family member 1): score 0.30; CTD; 1 papers
- CDKL2 (cyclin dependent kinase like 2): score 0.30; CTD; 1 papers
- CLDN1 (claudin 1): score 0.30; CTD; 1 papers
- ZEB2 (zinc finger E-box binding homeobox 2): score 0.30; CTD; 1 papers
- ARL6IP5 (ARF like GTPase 6 interacting protein 5): score 0.30; CTD; 1 papers
- EHMT2 (euchromatic histone lysine methyltransferase 2): score 0.30; CTD; 1 papers
- PHLPP1 (PH domain and leucine rich repeat protein phosphatase 1): score 0.30; CTD; 1 papers
- SATB2 (SATB homeobox 2): score 0.30; CTD; 1 papers
- PHGDH (phosphoglycerate dehydrogenase): score 0.30; CTD; 1 papers
- PDCD4 (programmed cell death 4): score 0.30; CTD; 2 papers
- GIT1 (GIT ArfGAP 1): score 0.30; CTD; 1 papers
- SLC40A1 (solute carrier family 40 member 1): score 0.30; CTD; 1 papers
- ERRFI1 (ERBB receptor feedback inhibitor 1): score 0.30; CTD; 1 papers
- CHRNA9 (cholinergic receptor nicotinic alpha 9 subunit): score 0.30; CTD; 1 papers
- PGBD5 (piggyBac transposable element derived 5): score 0.30; CTD; 1 papers
- LIN28A (lin-28 RNA binding posttranscriptional regulator A): score 0.30; CTD; 1 papers
- NANOG (Nanog homeobox): score 0.30; CTD; 1 papers
- LIN28B (lin-28 RNA binding posttranscriptional regulator B): score 0.30; CTD; 1 papers
- MIRLET7C (microRNA let-7c): score 0.30; CTD; 1 papers
- MIR106A (microRNA 106a): score 0.30; CTD; 1 papers
- MIR143 (microRNA 143): score 0.30; CTD; 1 papers
- MIR146A (microRNA 146a): score 0.30; CTD; 1 papers
- MIR155 (microRNA 155): score 0.30; CTD; 1 papers
- MIR15B (microRNA 15b): score 0.30; CTD; 1 papers
- MIR185 (microRNA 185): score 0.30; CTD; 1 papers
- MIR190A (microRNA 190a): score 0.30; CTD; 1 papers
- MIR191 (microRNA 191): score 0.30; CTD; 2 papers
- MIR200B (microRNA 200b): score 0.30; CTD; 1 papers
- MIR205 (microRNA 205): score 0.30; CTD; 1 papers
- MIR21 (microRNA 21): score 0.30; CTD; 3 papers
- MIR221 (microRNA 221): score 0.30; CTD; 1 papers
- MIR25 (microRNA 25): score 0.30; CTD; 1 papers
- MIR29A (microRNA 29a): score 0.30; CTD; 1 papers
- MIR30D (microRNA 30d): score 0.30; CTD; 1 papers
- MIR320A (microRNA 320a): score 0.30; CTD; 1 papers
- MIR34B (microRNA 34b): score 0.30; CTD; 1 papers
- MIR34C (microRNA 34c): score 0.30; CTD; 1 papers
- MIR99B (microRNA 99b): score 0.30; CTD; 1 papers
- NCF1 (neutrophil cytosolic factor 1): score 0.30; CTD; 1 papers
- MIR638 (microRNA 638): score 0.30; CTD; 1 papers
- MIR92B (microRNA 92b): score 0.30; CTD; 1 papers
- MIR654 (microRNA 654): score 0.30; CTD; 1 papers
- MIR877 (microRNA 877): score 0.30; CTD; 1 papers
- MIR374B (microRNA 374b): score 0.30; CTD; 1 papers
- MIR1275 (microRNA 1275): score 0.30; CTD; 1 papers
- MIR1915 (microRNA 1915): score 0.30; CTD; 1 papers
- MIR1246 (microRNA 1246): score 0.30; CTD; 1 papers
- MIR1469 (microRNA 1469): score 0.30; CTD; 1 papers
- OCLN (occludin): score 0.30; CTD; 1 papers
